# TEC (tec protein tyrosine kinase)

Organism: Homo sapiens
Source: KEA3, prePPI library
Content: binding partners predicted by PrePPI

Interacting proteins (521):
PTPN21, BMP2K, CTRB2, GAB2, RAD23B, DAPK3, CAMKK2, UBC, NUAK1, CCND2, ITSN2, PTPRE, ARHGAP17, WEE2, NLK, AKT1, PIK3R1, JAK3, VAV3, PLEK, YWHAB, NTRK3, ROR2, SH3YL1, VCP,
NCK2, CLK2, STRADB, MINK1, YWHAH, FUT8, BMPR1B, MYLK3, KRAS, ULK2, CUL1, CDK5R1, PTK6, RPS6KC1, PIAS1, PRKCA, MAPKAPK5, SOS1, PTPRG, FYN, PRKACB, SKAP2, CHUK, SIK1, ULK4,
TTBK2, ABI1, PLCG1, RIN3, ARHGEF7, TGFBR1, CAMK1D, LATS1, WNK3, NEK5, SHANK3, PRKACG, CHEK1, YES1, ARHGEF9, CDK6, PDGFRA, STYK1, CDC42BPB, B2M, HIPK1, PDGFRB, HCK, FGFR1, NIBAN1,
CCND3, NEBL, DCLK1, ZAP70, ITK, TLK2, RB1, STAT3, MAST1, SAMSN1, GRAPL, CDK8, BCR, ABL1, NRAS, PRLR, NTRK2, MAP4K1, RPS6KA6, CMA1, PTPN14, TOR1AIP1, MAP3K2, PIM3, CDK11B,
CSNK2A3, ACVRL1, JAK1, MAP3K8, SORT1, MAST2, EPHB2, EPHA2, CDK13, POMK, MAP2K1, PLCG2, INSRR, CSF1R, CDKL1, MAPK3, PRKCQ, SLA2, RYK, FER, RNF32, PTPN18, SH2D3C, UBR2, PSMD4,
PRKX, CSNK1G2, TESK2, EPHA10, NTRK1, MAP3K14, PRP4K, PTPN23, RNASEL, FGR, CAMKK1, SH2B2, CSNK1G1, RELA, PDPK1, PTPN2, EPHA5, MASTL, STK4, EPHA1, FASLG, RPS6KB2, TNK2, SHC1, STK3,
STK25, BLNK, SH3BP2, MIA2, CD2AP, IRAK1, MAP3K10, PRSS3, ERBB3, CDC42BPG, NCOR1, EP300, SMAD2, SOCS5, ITGB1BP1, MAP3K12, ULK3, SH2D5, GRB2, FRK, PTPN22, LCK, EPHB6, MAP3K21, NCKIPSD,
PTPRB, CCNB1, TP53, PAK4, SOCS3, TYK2, FGFR3, STAP1, STK11, PLK2, MERTK, FOXO1, PIK3R2, ACVR1C, NEK9, PRKCE, SFN, SH3PXD2B, RASA1, GSK3B, RIPK1, ARRB2, MAP3K3, RIPK2, DBNL,
BTK, JUN, GRB14, PTPRO, ADRB2, PIK3CG, RPS6KA4, PTPN3, INPPL1, ABL2, GRB10, MAP3K13, LMTK1, KIT, ERBB2, TXK, INSR, RET, ARHGEF6, PRKD3, TRIM28, ARAF, MAP3K7, PIK3AP1, PTPRC,
BCAR1, HSPA5, TNIK, MARK4, EPHA4, PBK, SHANK2, CCND1, NEK8, MYLK, ARHGEF5, SCYL3, GRK5, ACVR1B, PIK3CA, BRCA1, MAST4, MYLK2, ACVR2A, RIPK3, CDK11A, DAPK2, SGK3, CDK5, GAB3,
PSKH2, ERN2, CBL, PRKCH, GNA13, MAP2K3, PAK1, DAPK1, SCYL2, STK38, IRAK3, PHKG2, MPP7, HRAS, ANKK1, DOCK5, STAC3, EPHA6, CDK9, STK32C, ULK1, PTPN11, VAV2, FGFR2, NEK3,
TEK, IGF1, PRKCD, LCP2, CSNK2A1, LATS2, AKT3, KSR2, DAPP1, NUAK2, LIMK2, AURKA, HCLS1, LIMK1, MAST3, CSNK1D, DOK1, SPRED2, PTPN12, MET, YWHAG, SORBS1, DDR2, SH3BP5L, AAK1,
RAC1, GAB4, LRRK1, PRKAR1B, BRSK2, RAPGEF1, YWHAE, GNA12, PTK2B, PIP4K2A, BLK, MAP3K5, DOCK1, SH3RF1, CSNK1E, PKDCC, TNK1, MATK, MAP3K9, SIK2, EPHA8, CDK2, MAP2K7, EGFR, MAP4K3,
FLT4, MST1R, SRPK2, SORBS3, CUL3, PRKCZ, ASAP1, TEC, MAP3K20, CDK18, SPRY2, ABI3, WNK4, IRS1, KDR, GSK3A, MED28, SRMS, FNBP1, STK17B, CTTN, ATM, STUB1, FLT3, YWHAQ,
AXL, SQSTM1, TRIB3, MOS, CTNNB1, EPHA3, PRKACA, SLA, LYN, SOCS1, ALK, EPHA7, UBD, JAK2, PTPN6, HIPK4, TSSK2, STAP2, CLK3, STK38L, MAPK8IP2, KDM6B, RINL, SMAD3, DMPK,
CRK, PTK2, SLK, PRKCB, GRK7, MAPKAPK3, MAPK14, ROCK2, TRIB1, KIN, APP, BMPR2, FYB1, GUCY2D, STAC2, CDC42BPA, UBASH3B, BMX, MAPK1, SHD, PLEKHA1, SUMO1, TSSK3, HIPK3, SH3D19,
PXK, SPRY1, PIK3R3, APC, ROCK1, PIP5K1A, CCNA2, CSNK1A1, CLK4, F10, DOCK4, SOCS4, CDK14, SH3TC1, CRKL, RPE, SPRED3, GRK3, ROS1, GRK2, YWHAZ, FN1, NCK1, PRKD1, MAP4K2,
STK36, PLK4, DOCK2, CCM2, LMTK2, PTPRK, RPS6KA5, MAP4K5, MAP4K4, PKN3, IL6ST, IRAK4, PRKD2, NRBP1, CTSG, MNMIP1, TEX14, GRK6, PRKG2, MELK, FES, FLT1, PTK7, EFS, CIT,
PAK2, PTPRJ, BTRC, SBK1, GRAP, ITCH, HIPK2, INPP5D, ITSN1, MAP3K4, EPHB1, FGFR4, ERBB4, TAOK3, FCHSD1, CSNK1A1L, TIE1, TTBK1, MAPKAPK2, PAN3, STK33, BRAF, CDK15, ROR1, SHE,
IKBKG, CSK, RIN2, SIK3, SRC, RBL1, PRKAA1, RPS6KA2, DYRK1A, LRRK2, STAT1, IRAK2, PDIK1L, PLS3, TSSK6, RAF1, ILK, ARHGEF12, EPS8L2, TLK1, CDK4, RPS6KB1, TAOK2, GAB1, KALRN,
TBCK, VAV1, MAPK6, MUSK, EYA3, DLG2, MAPK8IP1, SYK, WAS, STAT5A, PTPRA, SMAD1, NPHP1, IRS2, ESR1, CDK1, HDAC1, SH3KBP1, GRAP2, MAP3K11, ERRFI1
